Organism: Homo sapiens
Source: Enrichr
Each entry lists genes annotated to a Gene Ontology biological process.

CAMK1, ERVFRD-1, ERVH48-1, ERVW-1, MYOG, PLEKHO1, RAPGEF3 (Regulation of Syncytium Formation by Plasma Membrane Fusion (GO:0060142))
ECE1, EDN1, EDN2, EDN3, NOS3 (Regulation of Systemic Arterial Blood Pressure by Endothelin (GO:0003100))
ACE, ACE2, AGT, AGTR1, AGTR2, ENPEP, SERPINF2 (Regulation of Systemic Arterial Blood Pressure by Renin-Angiotensin (GO:0003081))
ERCC1, RTEL1, SLX1A, SLX4, TERF2, XRCC5 (Regulation of T-Circle Formation (GO:1904429))
AKR1C3, BGLAP, DKKL1, FANCD2OS, GPRC6A, WNT4 (Regulation of Testosterone Biosynthetic Process (GO:2000224))
DUOX1, DUOX2, DUOXA1, DUOXA2, GATA3, HPN, PAX8, SLCO1C1 (Regulation of Thyroid Hormone Generation (GO:2000609))
F2RL1, PTPN22, RNF170, SRC, TIRAP, TNFAIP3, TRIM3, WDFY1 (Regulation of Toll-Like Receptor 3 Signaling Pathway (GO:0034139))
DDX3X, LILRA4, RSAD2, SLC15A4, TASL, TREML4 (Regulation of Toll-Like Receptor 7 Signaling Pathway (GO:0034155))
HSPB1, IL10RA, INAVA, NR1I2, SOX9, TLR4 (Intestinal Epithelial Structure Maintenance (GO:0060729))
AMELX, ASPN, BCOR, MMP20, TFAP2A, WNT6 (Regulation of Tooth Mineralization (GO:0070170))
CBLN1, GRID2, KNDC1, NRXN1, OPHN1, PROX1 (Glutamatergic Neuron Differentiation (GO:1905962))
ADCY8, AGER, MLXIPL, NKX6-1, PDX1, USF1, USF2 (Glucose Mediated Signaling Pathway (GO:0010255))
CHI3L1, FOSL2, IL13, IL13RA2, JUN, TMEM219 (Transforming Growth Factor Beta1 Production (GO:0032905))
EIF2AK3, EIF2AK4, IMPACT, NCK1, PML, PPP1CA, PPP1R15A (Regulation of Translational Initiation in Response to Stress (GO:0043558))
HOXA5, HSPA9, LDB1, MAFB, ZFP36, ZFP36L1 (Negative Regulation of Erythrocyte Differentiation (GO:0045647))
ACSL1, ACSL5, AKT1, AKT2, IRS2, THBS1 (Regulation of Long-Chain Fatty Acid Import Across Plasma Membrane (GO:0010746))
APOH, C3, CIDEB, CIDEC, GNB3, MBOAT7, PANK2, SREBF1 (Regulation of Triglyceride Metabolic Process (GO:0090207))
ANGPTL3, ANGPTL4, LPCAT3, LPL, PRAP1 (Regulation of Triglyceride Transport (GO:1905883))
DVL1, MAPT, NLGN2, WNT5A, WNT7A (Positive Regulation of Protein Localization to Synapse (GO:1902474))
FBXL4, PINK1, PPTC7, RBX1, TSC2, USP30, VPS13C (Negative Regulation of Mitophagy (GO:1901525))
ATP5IF1, HK2, HUWE1, PINK1, PRKN, TOMM7, VDAC1, VPS13C (Regulation of Type 2 Mitophagy (GO:1905089))
CAST, IL6, NEUROD1, TCF7L2, WFS1 (Regulation of Type B Pancreatic Cell Apoptotic Process (GO:2000674))
APOE, GRP, GRPR, MEF2C, NPAS2 (Regulation of Behavioral Fear Response (GO:2000822))
GABRA1, GABRA4, GABRA6, GABRB1, GABRB2, GABRB3, GABRD, GABRG2 (Extrasynaptic Signaling via GABA (GO:0160001))
ASCL1, C21orf91, CHD5, OPHN1, SIN3A, TOX (Cerebral Cortex Neuron Differentiation (GO:0021895))
DNMT1, E2F3, IGF1, MFN2, PDCD4, PPARG, SOD2 (Regulation of Vascular Associated Smooth Muscle Cell Apoptotic Process (GO:1905459))
CAV3, GJA5, GPD1L, SCN3B, SCN5A, SMAD7 (Regulation of Ventricular Cardiac Muscle Cell Membrane Depolarization (GO:0060373))
ANGPTL3, ANGPTL4, APOA1, APOA2, APOA5, APOC2, APOC3, NR1H4 (Regulation of Very-Low-Density Lipoprotein Particle Remodeling (GO:0010901))
GFI1, IFNG, NFKB1, SNAI1, SNAI2, TNF (Regulation of Vitamin D Biosynthetic Process (GO:0060556))
CYP27B1, KANK2, MN1, RXRA, SNAI2, SNW1, VDR (Regulation of Vitamin D Receptor Signaling Pathway (GO:0070562))
CUL1, FBXO2, IRGM, LRSAM1, OPTN, RBX1, RNF31, SKP1 (Regulation of Xenophagy (GO:1904415))
CD28, FOXP3, PRDM16, RORC, TGFB1, USP44, ZBTB16, ZBTB46 (Regulatory T Cell Differentiation (GO:0045066))
BASP1, CD24, KLF15, PROM1, PTPRO, WT1 (Renal Filtration Cell Differentiation (GO:0061318))
BMP4, FGF3, FGF8, SIRT2, SOX15, TGFB1, USP19 (Negative Regulation of Striated Muscle Tissue Development (GO:0045843))
COL4A1, MEF2C, MTSS1, PKD2, STAT1 (Renal Tubule Development (GO:0061326))
AQP1, AQP6, AVP, AVPR2, HAS2, HYAL2 (Renal Water Transport (GO:0003097))
CARM1, DNA2, HLTF, PARP1, ZRANB3 (Replication Fork Reversal (GO:0071932))
DNAAF11, HSD17B3, LHCGR, SHH, TBX3, WT1 (Reproductive System Development (GO:0061458))
EME1, EME2, GEN1, MUS81, XRCC3 (Resolution of Mitotic Recombination Intermediates (GO:0071140))
BCL3, DCUN1D3, ERCC5, MAP3K4, POLH, WRN, YY1 (Response to UV-C (GO:0010225))

Collection: GO Biological Process 2026
